Gene list: Swyer syndrome
Species: Homo sapiens
Database: Enrichr library Rare Diseases GeneRIF Gene Lists
Set type: genes associated with a disease
Resource: https://www.ncbi.nlm.nih.gov/gene/about-generif

Genes (42):
- WT1 (WT1 transcription factor)
- NR0B1 (nuclear receptor subfamily 0 group B member 1)
- KIT (KIT proto-oncogene, receptor tyrosine kinase)
- MIR320A (microRNA 320a)
- TSPY1 (testis specific protein Y-linked 1)
- KCNJ16 (potassium inwardly rectifying channel subfamily J member 16)
- STAR (steroidogenic acute regulatory protein)
- TSPYL1 (TSPY like 1)
- CYP17A1 (cytochrome P450 family 17 subfamily A member 1)
- FOXL2 (forkhead box L2)
- HSD17B3 (hydroxysteroid 17-beta dehydrogenase 3)
- DHH (desert hedgehog signaling molecule)
- SLC22A3 (solute carrier family 22 member 3)
- LIN28A (lin-28 RNA binding posttranscriptional regulator A)
- KCNJ2 (potassium inwardly rectifying channel subfamily J member 2)
- SRY (sex determining region Y)
- MAP3K1 (mitogen-activated protein kinase kinase kinase 1)
- SOX11 (SRY-box transcription factor 11)
- F8 (coagulation factor VIII)
- FGF9 (fibroblast growth factor 9)
- SHBG (sex hormone binding globulin)
- ZFPM2 (zinc finger protein, FOG family member 2)
- INSL3 (insulin like 3)
- POU5F1 (POU class 5 homeobox 1)
- SRD5A2 (steroid 5 alpha-reductase 2)
- SOX9 (SRY-box transcription factor 9)
- CBX2 (chromobox 2)
- MAMLD1 (mastermind like domain containing 1)
- DMRT1 (doublesex and mab-3 related transcription factor 1)
- AMH (anti-Mullerian hormone)
- SRD5A1 (steroid 5 alpha-reductase 1)
- KDM5C (lysine demethylase 5C)
- HSD17B12 (hydroxysteroid 17-beta dehydrogenase 12)
- SOX2 (SRY-box transcription factor 2)
- NANOG (Nanog homeobox)
- TSPYL2 (TSPY like 2)
- NR5A1 (nuclear receptor subfamily 5 group A member 1)
- RXFP2 (relaxin family peptide receptor 2)
- NPHS2 (NPHS2 stomatin family member, podocin)
- CYP11A1 (cytochrome P450 family 11 subfamily A member 1)
- AR (androgen receptor)
- ALPP (alkaline phosphatase, placental)
